microRNA set: mir-6319
Organism: Rattus norvegicus
Source: miEAA, miRBase Family precursor

microRNAs (2):
rno-mir-6319-1 rno-mir-6319-2
